Organism: Caenorhabditis elegans
Source: Gene Ontology annotations
Aspect: cellular component
Evidence codes: IBA biological aspect of ancestor; IEA electronic annotation

Genes annotated directly: part of, IBA (6):
F53H1.4, ints-13, ints-4, ints-6, ints-8, Y56A3A.31

Genes annotated directly: part of, IEA; IBA (5):
ints-1 ints-2 ints-5 ints-7 ints-9

GO term: integrator complex
A protein complex that stably associates with the C-terminus of RNA polymerase II and mediates 3'-end processing of small nuclear RNAs generated by RNA polymerase II.
Identifier: GO:0032039
Parent terms: is a nuclear protein-containing complex
